Nr1h2
Mus musculus (genes given as human orthologs), Harmonizome dataset JASPAR Predicted Mouse Transcription Factor Targets 2025

nuclear receptor subfamily 1, group H, member 2. The liver X receptors, LXRA (NR1H3; MIM 602423) and LXRB, form a subfamily of the nuclear receptor superfamily and are key regulators of macrophage function, controlling transcriptional programs involved in lipid homeostasis and inflammation. The inducible LXRA is highly expressed in liver, adrenal gland, intestine, adipose tissue, macrophages, lung, and kidney, whereas LXRB is ubiquitously expressed. Ligand-activated LXRs form obligate heterodimers with retinoid X receptors (RXRs; see MIM 180245) and regulate expression of target genes containing LXR response elements (summary by Korf et al., 2009 [PubMed 19436111]).[supplied by OMIM, Jan 2010] (NCBI Entrez Gene Database, 7376)

Link: https://ncbi.nlm.nih.gov/gene/22260
Set type: transcription factor
Association: target gene-transcription factor associations predicted using known transcription factor binding site motifs
Measurement: association by computational motif search

Genes (1810):
SPIN2B, PRAMEF7, VN1R5, SYCP3, DEFA6, PRL, FBXW12, OR5P2, IFNA7, EIF1AY, OR8K3, CYP3A5, ALYREF, SSX4B, SPOP, SULT2A1, MRGPRX1, ZNF34, MAGEA10, KRTAP4-5, SERPINB9, OAS1, OR5B3, RDH16, CLDN34,
ZNF429, OR4C15, CD300LF, LILRB5, KLK1, MSANTD5, OR5AN1, OR4A16, OR2AG2, ZNF845, TAS2R14, CWC22, SLC22A9, SPATA31F1, SERPINA3, RBMY1D, OR10AG1, GBP6, OR14C36, LOC107987479, HSD3B1, SERPINB6, KLRC1, GZMB, CES2,
POTEA, CDC5L, KRTAP4-1, SPAM1, H2AB2, CSTA, OR4X2, SIRPB1, SEMG2, KRTAP10-11, TRIM5, APOL3, OR5H15, TSPAN32, IFT70B, FAM9B, OR10H2, PCDHB5, OR4B1, VN1R4, ADAM20, FPR2, PRSS2, DYNLT1, OR8G5,
KRTAP13-3, ZNF724, RNF26, REG1B, OR2T5, MS4A6A, OR10A3, H4C15, OR10AD1, SERPINA1, OR4C11, C4A, PM20D1, OR2D2, UGT1A7, OR1N1, PRNP, GSDMC, OR5M1, CD209, CHIA, UBE2Z, DDX59-AS1, ACP4, KRTAP5-11,
BGLAP, OR3A1, LTF, ENO1, VWA3B, OR7A17, BCL2A1, RETNLB, ECI2, KCNJ1, OR2AK2, HRNR, ATAT1, OR14A2, SLCO1A2, OR4F17, COPS3, TAS2R10, SRP54, KRTAP5-2, KRTAP4-3, MAGEB5, CLEC4C, PZP, COMTD1,
ATP5F1E, TRIM72, SGPP2, NAT8, CCL27, PRR23B, ADCY7, SMIM22, SMCO2, PPP1R2B, RPTN, RTEL1, DEFB132, OR56A4, DEFB118, CLEC2D, OR2H1, UGT2A1, SMIM9, SLFN12L, CBR1, UCP3, CPNE2, NLRP4, UNC93A,
OR8H3, COLQ, ABCB1, OR2AP1, ANTXRL, TNFRSF10D, AREG, MRPL37, CKS1B, GPR143, AOC1, DCST2, MIER3, FMO4, OR7G3, ALDH3B2, DEFB130B, TP63, FUNDC2, OR6C76, OR5T2, OR5B12, TUBB, GDNF, COX6C,
LCE5A, PSMB11, STRA8, TCL1B, MRPS35, VWF, PLD6, TMEM131, HSPE1, SGK3, CDH17, SAXO1, BLNK, ARX, APOL6, EMC3, FANCD2, CEP295NL, CLEC12B, LY6S, DNAJB5, ASGR1, ACR, KCTD21, OR7E24,
LIPC, OBP2B, OR10X1, HLA-DMB, CHRM5, MMP12, MYDGF, SLC12A1, VPS72, NDUFA5, CDC37, PRR30, KRT6C, SAP30BP, OR5M11, PAM16, APEX1, OSGEP, CYCS, SGIP1, CEBPZOS, CD200R1, DDI2, CLCA4, TPST1,
HEATR6, NPPC, KHDC1L, CFAP141, SPG21, SERPINB3, COX5B, PCYT2, EBF4, FBXO39, ACOT1, OR51B6, TCHHL1, SNRPA1, PPM1H, SEMA4G, IL17F, AKAP3, SPATA31H1, TCEA2, HSP90B1, GUCY2C, MAGEB6, DHCR7, SLC38A1,
ZNF233, CHGA, LRRC14B, OR1A2, NAA30, TRIM6-TRIM34, RNASET2, TRIM28, EIF3L, IFIT1B, PLAC1, OR5P3, OR5M9, SCGB1C2, BECN2, RGSL1, DNAH12, CXCL3, SFT2D1, SPHKAP, KCNAB1, YTHDF3, CCDC42, NDUFS8, OR6B3,
RHOD, LEP, LIPN, TYR, GSDMA, OR5D18, CYP2A7, ATP2C2, GALNS, SERPINA9, IFI44, IL22, DEFB105B, DEFB124, GEN1, SMC6, KCTD11, OR10G9, MED12, DDIAS, SPATA46, MIURF, DEPDC1, OR2A14, TMEM213,
OR10W1, PRKAR2A, CES1, YPEL4, ANKRD61, VPS41, OR2A12, TEX15, MS4A3, PCDHGA5, PMEL, LY6L, POC1A, FAM177A1, TRH, BBS4, CCDC120, DNPH1, WNT10A, TXN2, CDHR5, ANKLE1, MIDN, TMEM92, ANO8,
SEMA4B, RFC2, IRGM, HSD17B4, DHDDS, PRSS55, BLVRA, SYTL3, ATP6V0D2, NLRP9, ATP1A3, SUSD6, TIMM9, SENP2, NANOS3, CCDC91, FZR1, ATP5PO, ATP5MC3, DRC10, KRTAP3-3, SLC11A1, PDCD1, FAM25G, VTCN1,
MMP1, HNRNPH1, OR4E1, ATP1A4, ZSCAN20, LRRC2, AIFM2, CELA3A, TACR1, ATP5MJ, CIMAP1A, PCTP, RASSF9, ZFAT, IGFLR1, CNGB1, CDPF1, SULT1E1, ALKBH7, VPS25, TRIM21, SYS1, FXYD2, SPON2, TPCN2,
MUSK, AKT1S1, MVP, CCDC117, MTHFD1, FGGY, ASB6, ADD2, SMIM44, EHMT1, LYPD4, BLOC1S6, HERC1, SERPINA2, MUC15, TBXA2R, RFC4, TRAPPC12, SIL1, DMRTC2, AGBL4, TOMM6, IL33, ZNF260, SLC37A4,
MEA1, TIAM2, SMPDL3A, REG4, TLE6, OR2Y1, ZIC3, ZNF775, RNF25, DLC1, BMAL1, IL20, KRT33A, NLGN4Y, USP35, ENTPD4, CCNDBP1, CSF2RA, AKR1B10, EXOSC6, TTC36, SPINT4, DERL3, LRRC61, TMEM71,
SLC2A12, OSBPL2, AADACL3, CPT1C, TRIM16, LRFN3, BRSK1, CFAP46, CCNQ, MRGPRD, RNGTT, CTSG, CDRT4, ENTPD8, PRKD2, SRRM3, BPIFA1, CD177, ABRA, GRM1, ANG, CACNA1A, GSTM1, SLC25A3, PIGR,
TNFRSF1A, SPAG4, METAP1, XKR6, AANAT, FAM13C, EIPR1, PRXL2B, PGAP6, FHIP2B, ASAP2, RNF19A, TRPM6, OR4S2, SLC30A8, SLC30A3, LIN37, DUSP10, CCDC68, IL22RA2, TNFRSF11A, NOM1, TMBIM1, HPD, TDRD9,
ASB15, SPSB2, PHF11, KNCN, RABGGTA, CCL22, OR1B1, JMJD1C, SGMS2, CSTB, ISCA1, RECQL5, OPN4, ADGRG3, ALPP, ZNF496, DMRT3, CLSPN, OR9Q1, DOC2A, VSIG10L, SDHD, SLC39A12, TIMM8B, RNF7,
GNRHR, RAB25, VAMP5, PLCB3, LAMTOR5, HSPA5, PAPOLG, IARS1, FAM237B, WASL-DT, CDH26, SPEF2, COMT, ZNRF1, RBMXL1, CCL23, PIK3R6, CBY3, PRLH, BRMS1L, POC5, CD300C, QRFPR, GLYAT, FCGR1A,
TAS2R3, TTR, ZNF143, HEMGN, KMO, FRMPD4, GALP, OR4C45, SDF2, ADAD2, TKTL2, SMARCAD1, MBNL2, AKAP6, SSC4D, DDX18, DTD1, CSNK1G1, CHCHD4, GABRR2, KLHL8, ZC3H18, PLEKHS1, ACSM1, OR51F1,
GLTPD2, SPTLC3, CIB3, PADI4, MYRIP, SYNDIG1, A1BG, LMBR1, TRIP4, UCN, POMC, PRPS1L1, GPR87, TSEN2, ZUP1, OR4D2, PRR33, TRAPPC2L, MICU3, CYP17A1, IL23R, TOLLIP, C5, NIN, RMC1,
PDCD1LG2, SEL1L, TPSB2, RPL5, TPSG1, CLRN1, PRRX2, NDUFAF4, ACSM2B, HACD3, SPACA1, S100A9, CHCHD1, TCP1, GPR52, CSRP2, PCDHA6, GPCPD1, OR52P1, CIMAP3, GSTA5, HLA-DOB, CHRNA9, RRH, KDF1,
PTRH2, TBC1D21, CLHC1, RNASE3, COL15A1, PMFBP1, NAGK, SMARCD3, COX20, MBL2, RAET1E, COX7A2, THUMPD1, LRP12, CLEC10A, ZNF475, SPMIP4, SPATA45, THTPA, LRRC66, OR10A2, AKAP9, OR5AL1, IFNL2, GLB1L,
CPT1A, CDK2AP1, IGSF8, PADI6, ZNF212, OR5D3, OR52N2, CCDC54, OR56B1, IFT38, STK4, EML2, C1QTNF1, BLTP3B, SMIM30, IBSP, SERPINC1, SLC28A2, CHIT1, ZFAND2A, CCDC47, ITGAD, CCDC182, OR5D14, TAC4,
TAS2R13, B3GNT4, PNKD, USP50, FOXR2, AMTN, OR5K4, TEX13B, COLEC11, TMEM14A, MYOF, GLIPR1L1, GPR85, OR7D4, RAB30, GBP4, RIN2, ZNF592, PLGRKT, ABHD17A, DISC1, SMOX, ZBBX, ASTE1, PRDX5,
OR4C46, ATG4A, ITGB1BP2, KIF27, MBD3L1, NEK11, MOCS2, CD274, RHBDL2, AIM2, SDCBP2, GRID2, GRAMD2A, IL12B, TANK, ZBTB24, DDX42, SAP130, HCAR3, CES5A, CRISP2, RBPJ, TMEM17, GBP2, PLA2G2A,
C8B, MUC19, DMBT1, CALML5, NNT, PGLYRP4, STMN2, CAPSL, KLRB1, OR7G2, MYNN, ARL4D, LOC105378220, OR6C70, CCR1, TOR1AIP2, OR52E6, SELENOM, PHACTR3, NR1D2, PDE11A, CEND1, CDC34, RD3L, HSPD1,
GPR68, TPCN1, SEC14L3, SLC6A11, UBQLN3, TMEM161B, TRAPPC10, MYOD1, EVC2, VMAC, OR4D11, ZNF385A, PPP1R12A, CREB5, SLC25A27, HELZ2, MDN1, WFDC11, NDUFB5, EPHB4, SPACA3, NPTX2, PRDM11, FOXJ1, SLC35B2,
GNG10, MX1, TMEM217, RDH12, MFAP2, TNIP1, ZNF106, DDO, OCEL1, CRB3, HPDL, NANOS1, ADM, RRN3, LDHB, IPO13, CETN1, GUCA1B, LRFN4, TSPO2, PPP2CA, ANKRD13D, CYP39A1, AP1G1, CYP4F8,
SRGN, OTUD3, MCRIP2, SMIM35, SLC60A2, CPEB3, UNC50, GCGR, SPAST, DPH7, FERMT3, CHCHD6, FCRLA, SEC14L5, CCL17, APOC3, FASTK, PXMP2, LHFPL3, MAP3K15, ZC3H10, NSUN6, NANP, MORC2, LRRC32,
KANK2, TWF2, AHCY, GALNT2, NELFE, NPR2, TTPAL, GOLIM4, CLCN7, POLRMT, ERC2, TSFM, SEC24B, NUDT12, STX7, PLK4, SFMBT1, COA5, SPICE1, KRT27, SLC4A9, UNC13D, XAF1, SACK1A, GOLGA1,
XPNPEP1, IFIT3, SLPI, NINL, SEMA3G, CNTFR, THOC7, CYP2S1, PIM2, SLC18B1, STYX, CDKL5, GATA6, SPATA20, MAP3K21, SKIC2, IRAG1, TMT1A, ITGAX, GSDMD, PLA2G2E, OR2C1, REG1A, SERPINB1, DPH5,
PDHA2, SLC38A3, NCR1, EEPD1, CRYBA4, FGG, RAD54L, MAPKAPK3, RNF125, MAPK1, RSPH10B, DNAJC15, HPN, ZMIZ2, TBC1D17, KIF6, PTAR1, LDLR, TMEM74B, ABHD17C, CYP19A1, TOPAZ1, TYRO3, GLRX, NPAS2,
UQCR10, TRPM4, DISP1, CDC14A, GPR179, GALNT1, HOXB5, DHRS7, FAM81B, MARVELD1, ZNF160, AARS2, BOLA1, ITIH3, PRELID2, ADH7, IDUA, ADAT3, MCOLN3, ACTL7B, LCN10, OR2AJ1, KAT8, GAPDH, ECHDC3,
PLSCR4, CXCL9, TAL2, DIRAS1, BCL7C, BCL7A, KATNAL2, RNF167, SERPINE2, TNNI3, MYRF, TRIM15, EGFR, RP1L1, FAM167A, SLC6A6, NR1H4, SDHAF1, ZMAT5, PIGQ, SAP18, DNMT3B, MPRIP, ACHE, DMPK,
CRLF3, CD79B, NR1I2, HCN1, NHLRC4, SEMA3B, KIAA0586, CSTF2T, TMEM119, CST3, SPATA2L, PES1, MASP1, POMGNT1, DDC, PDE4C, ATP5PD, SPART, TEX13D, AGA-DT, KRABD1, ITGA6, FBXO15, KCTD17, CLEC4A,
WWP1, HS6ST1, SLC4A7, ZFR2, MAD2L1, MRPS15, IL20RB, PTF1A, PRKD1, MEN1, UBL5, ZNRF2, HDAC8, SUPT20HL2, PLSCR1, ACRV1, MATN1, ENDOU, KRT5, PLA2G4D, TIGAR, ZNF385B, ABHD2, NUP43, AK1,
STMND1, TYK2, ATP6V0B, LAMP1, FAN1, NDUFAF1, SVIL, RASEF, TGM1, BARD1, SHBG, UCHL3, DMWD, MADCAM1, RHOA, TMEM220, FGF4, TP53INP1, GAD1, PBDC1, KISS1R, STX8, LATS2, ERLIN2, HEPACAM2,
OR6A2, FAM229A, PKN1, FRRS1, NQO2, PRLR, EDDM3B, SARDH, AVPR2, CA6, PAPPA2, SSTR5, DPYS, VPREB1, TCF7L2, HYAL4, HES3, URM1, CXXC1, PLIN4, OR52A5, OGDHL, CPXCR1, SLC26A6, CUL4B,
DOT1L, TBX22, DHCR24, AIFM1, SGSM1, CENPP, TLR4, CAPRIN1, DUS2, SLC12A6, NGRN, PCCA, WDSUB1, IGSF23, CWF19L1, CC2D1B, PARVA, NAXD, AFG1L, TEPSIN, GASK1B, BBLN, RTL9, ETFBKMT, STPG4,
LCE7A, CHD9NB, SPEM3, DLGAP5, ENO3, FAM151B, NUCKS1, UBA2, KLC4, CHCHD2, OR1J4, PLD3, OR6C74, ZNHIT6, CLPX, WDR77, SLC24A5, PRR5L, PITRM1, CCDC83, MPG, ZSCAN21, ATF4, NAA15, SNX1,
AADACL4, BOLA2B, OR1I1, CPPED1, PLVAP, POGLUT1, CDS2, ATP6V1G2, VSIG4, POLG2, RAMAC, CIAO2A, TTLL13, SEPTIN5, DYNLT4, OR56B2, LRIF1, DENND2D, ACACA, CRKL, YWHAH, TSLIG3A, DAAM1, MSRA, NRIP1,
HELT, MUC17, CALHM3, TADA2A, CTAG1B, UBQLNL, CERS6, TCEA3, ALPK3, CGRRF1, NEK6, AIDA, TRIM23, DNAJC28, DNAJC25, CARD11, FGF12, BNIP3L, LRRC34, METTL24, GSTO2, TGM7, PPP1R36, KCNK16, MYOZ1,
TMEM81, WDR25, TET3, DHTKD1, FGF6, DCLRE1A, CLEC16A, TCEAL6, LGALSL, TTC1, MRPS34, NUDT18, DAB2IP, OR52B4, FGFR4, FHL5, TMEM63C, MSN, PEX19, NT5C1B-RDH14, PCBD1, ENTHD1, FGF21, ZNF12, ZNF780A,
PIP5KL1, DNMT3A, PRKAG3, CHORDC1, WDR35, CHPF2, PDZK1IP1, NHLRC2, NDUFC2, PPM1M, PPP1R16B, IL1R2, SOAT1, MRPS33, REP15, ZNF444, NUTF2, PAPOLA, RPS7, GRAMD2B, FBH1, ACTMAP, TRMT9B, DIPK1C, TSBP1,
SPEM2, SEPTIN12, MOSMO, DPEP2NB, UBE2Q2, MACROD2, EPB41L1, CDC42EP1, SPATA17, RAB6B, SLC6A20, NFKBID, SMIM12, SMIM19, ZGLP1, FAHD2A, MAPK1IP1L, OCIAD2, HMCES, ZNF148, HTR1A, ARPP19, CD59, RPP40, CLIC3,
GAL3ST3, KCNJ16, CIB2, AGBL5, CPT2, IL18BP, OR9K2, POLR1B, HOXB8, OSBPL11, ACRBP, EXOC6, RBPMS2, TMEM39A, STK36, SLCO1B1, SLC39A2, SLC20A2, SSTR4, TKTL1, ATG10, KRT25, PPARG, CD19, SUPT6H,
FGD2, CSRP1, FOXQ1, EIF2AK4, VPS45, PPP2R5B, DTHD1, IRF4, BBS9, ZSWIM1, PRKCB, ERRFI1, DMKN, FIZ1, TXNRD2, FBXO25, LAMTOR3, ANAPC15, NDUFV3, KDM4C, IMPG1, L3MBTL2, CYP4F2, PROC, SEPHS2,
IFNGR1, TRIM31, TFF2, STX17, AHNAK2, MYH1, FKBP3, GPX2, RAG2, USP7, PDE4D, PHB1, TASL, SMIM29, CATSPERZ, H2BC13, TMEM270, MAJIN, FAM246A, GALNTL6, SUPV3L1, LRRC25, CTSB, PNLIP, NCKAP5L,
KCNA10, URI1, TMEM64, IL21R, PCP4, TTI2, CLRN2, LCT, ERICH2, CNTF, NEK2, OR2V1, QSER1, HECW2, TIMM50, PIAS1, OR5AC2, DNAJB1, INPP5J, PYGM, FEM1C, TDO2, OR51T1, NUDCD2, NUDT15,
PCGF5, DNASE1, TPM3, ASMT, SLC23A1, DAPP1, UTP15, PSD3, GPR55, IYD, FGD5, ZBTB4, TNFRSF13B, LRGUK, TMEM144, MOSPD3, RPS14, DMTF1, LYSMD2, S1PR4, SLC9A2, GABARAPL1, MRPL30, MYOCD, ANKRA2,
CLEC6A, TECR, ELOA, POLR1F, METTL26, CFAP100, AKAIN1, SMIM45, LRRC8C-DT, ALG8, SLC25A34, HMGB4, CYTH3, IP6K3, TPPP3, GFM1, TAAR1, MRPS11, HNRNPF, GET4, PTGIR, BTNL2, OR8B12, CST8, OR10J5,
NUP160, ODAM, MRPL46, SIGMAR1, TBPL2, PLA2G4E, WDR73, DEFB115, RGN, TIMP3, DDX39B, GPR141, PRKAR1A, MAVS, SLC7A6OS, OTOGL, XCR1, SPATC1L, MAGEC3, ICAM5, ICAM2, RHOG, OR4E2, RTP4, GYS2,
TCEAL7, TAX1BP1, MRO, KHDRBS2, HIPK4, CLEC5A, RPS6KA2, HDHD2, GPLD1, LYNX1, MTERF1, APEX2, ASB14, ABHD16B, TTC39B, LNX1, PRMT7, DHX58, NIPSNAP3A, CCM2L, TREM1, FGD1, NFE2L1, RNF13, PSMA6,
E2F5, ATP6AP2, TUBA3C, DDX19A, POLR2J3, LRP1B, IL31RA, AMHR2, UROC1, PRKCQ, TMEM9, SLC9A1, ARHGEF38, TAGLN2, MKLN1, SYT15, F8, RAB3B, LYPLAL1, FPGT-TNNI3K, MYZAP, SLC2A8, PLN, PRRC1, TUBGCP6,
PDE4A, ANKRD40CL, H1-8, FAM236B, DNAAF6, CFAP73, GREP1, SLC67A2, VMP1, CAMKK2, MCCC1, RBBP8NL, MYLK4, RGS1, PEX11G, SLC31A1, PINX1, SOD3, PRIM2, KLHL6, CTNNA1, ACCSL, DNAH14, ZC3H14, ZNF8,
VIL1, ICMT, ACBD7, TARBP2, TBCK, CROCC2, ASAH2, PPY, HOMEZ, NXF2, CIRBP, EMC2, SUMF1, RNF4, LACTBL1, MOGAT2, COX10, PGAP1, COL8A2, PHB2, SH2D7, ASPM, DPEP2, HGD, EPS8L3,
HABP2, KLHL35, GPR160, PANX2, ARHGAP9, TMCO1, TMEM183A, PRKRIP1, PDPK1, CSF3, RPS27A, OR2F2, EMG1, COMMD3, MTF2, ALX1, RCAN1, PLG, RUSF1, DOP1A, TOMT, RIPOR3, ODAPH, INSYN2B, TEX47,
STMP1, EXOC1L, ACACB, ARL3, EIF1B, OR56A3, MANSC4, NOL4, PRMT3, IMPA2, PLCXD1, CLDN5, DSG1, RABEP1, EID2, ACSL3, CEP162, SRPRA, SLC22A2, WDR13, ZC3H12B, TRAPPC8, CDH19, CXCR1, TCTN2,
STK16, GPR18, TRAPPC13, ZC3H13, SULF1, SKP1, LRRFIP2, ZC2HC1B, CFLAR, ROGDI, TRIM44, KHDC3L, FRA10AC1, GSTM3, CRBN, BNIP2, NAMPT, PCDHB16, HOXC4, RGMA, CFAP20DC, SHLD3, SPMIP2, QTGAL, SERPINB2,
LSMEM2, GART, RPP14, MMACHC, DTNBP1, PRCP, PASD1, ESD, HBZ, NUDT13, SFXN2, CRLS1, SLC46A3, MPEG1, MBD4, CTNNBL1, CCDC172, LRRN4, GPR149, BROX, BCO1, TRIM43B, TNXB, DKK4, DEFB110,
USP30, ATP6V0C, ALLC, CDAN1, GTSF1L, FBXL15, STX4, BACH2, OLFM3, TYRP1, PRODH2, OR8A1, SRPX2, THUMPD2, PCDHB15, OR6C1, TRABD, NPVF, SHROOM1, RPN1, NDUFB11, RAD18, CNNM3, GPR34, H2AP,
PPP4R3C, CWH43, PCDHA10, TGFB1I1, KCTD20, ATAD1, LEPROT, PKHD1L1, ADORA3, FATE1, DYDC2, ACBD5, SMYD5, TRIM26, ECM2, TMIGD3, ARHGEF9, PPFIBP1, PSMA1, OR5I1, TECTA, NBEAL1, SPX, KCNE3, ARRDC4,
UBE2V2, SLC22A13, PAX4, DCUN1D1, CCL3, TGIF2LY, PCDHB4, PLIN1, MAP9, RAD23A, CAMK4, PLCXD3, ZDHHC11, IL36G, FIGN, FAABTP, GTSF1, GPX1, C1QTNF9B, STMN4, BANP, MRPL58, LOC112694756, H2AL3, CALHM4,
BCLAF1, ILF2, STIP1, PLA2G12A, HCK, CRHR2, KLF8, MATN4, ACVR2B, PUS1, OR56B4, BCAS3, GPA33, ABCA4, ZNF879, MTHFR, SFMBT2, CYP4F12, GIMAP7, HEATR9, SDR9C7, COL20A1, AKAP7, GTF3C2, TMIE,
CLEC3A, OR8D1, MAPKAP1, STK26, RBM47, SYT13, TRPC5, NAA80, TENT5D, AGMO, SLC37A1, PCDHGA3, ULK3, HEATR5B, AMMECR1L, SPTBN4, OR5L1, BLVRB, GPATCH11, AGPAT4, MPP4, ACTL7A, OR4C16, YWHAZ, ASB12,
ASB17, NINJ1, TARP, BPIFA2, ITK, DGCR6L, ASB11, CHST4, OIP5, PTPN11, GCNT3, SKA2, RIN3, ALG6, ZNF652, KCTD19, SPRR3, MYO15A, SLC22A23, GPR119, CSRNP3, HEG1, RGS18, AASDH, ZGPAT,
OR7G1, OR1J1, ADM2, SLC22A5, CNST, KCNK13, ALDH1A1, MCMBP, FAM110A, RSPH3, TACC2, FBXO4, OLFM1, FKTN, PERM1, RAB9A, UHMK1, NUSAP1, ZNF597, ATP13A5, ACTL9, CCDC81, VIT, IL9, PPM1B,
FMR1NB, RBMS3, PYROXD1, PPP2R2B, ABRAXAS1, PLPPR5, LINC02560, SYP, SORBS3, GATAD1, MRPL12, MRPS10, OTUB2, FOXJ2, CST7, LCN6, CCL20, ARMCX4, SMG8, GRWD1, OR52I1, CD38, GADD45GIP1, TTC6, PIKFYVE,
IL6R, NUDCD1, HCST, ZNF558, TP53RK, ADIPOQ, ANKRD22, PI15, IL36B, TM6SF2, IFT22, TNFRSF1B, UQCC2, PLD4, KRTAP15-1, SELL, OR5M3, ACTL6B, TMIGD1, VPS35L, HEXD, MINDY4, SLC35D4, OSR1, IDI2,
PRSS33, FXR1, DAB2, TCP10L, DEFB4B, PRSS35, MOGAT1, UNG, CUL2, TACR2
